Gene set: GOCC_APICAL_PLASMA_MEMBRANE
Species: Homo sapiens
Database: MSigDB 2026.2.Hs, GO cellular component
Description: apical plasma membrane
Exact source: GO:0016324

Members (436):
ABCB1, ABCB11, ABCB4, ABCB5, ABCC1, ABCC11, ABCC2, ABCC4, ABCC5, ABCG2, ABCG5, ABCG8, ACE2, ACY3, ADAM17, ADCY8, ADGRG2, ADRB2, AGER, AHCYL1, AJAP1, AJM1, AKAP7, AKR1A1, AMN,
AMOTL1, AMOTL2, ANK2, ANO1, ANXA1, ANXA13, AQP1, AQP10, AQP2, AQP5, AQP8, ARHGEF18, ASIC5, ASPM, ATP12A, ATP1A1, ATP1B1, ATP1B2, ATP1B3, ATP2B2, ATP4A, ATP4B, ATP6V0A4, ATP6V0D2, ATP6V1A,
ATP6V1B1, ATP6V1B2, ATP6V1E1, ATP6V1G1, ATP8B1, B4GALT1, BLTP1, BST2, C1QTNF5, C2CD2L, CA12, CA14, CA4, CASR, CAV1, CBLIF, CD300LG, CD34, CD36, CD44, CD9, CDC50A, CDH2, CDHR2, CDHR5,
CEACAM1, CEACAM20, CEACAM5, CEACAM6, CEACAM7, CFAP126, CFTR, CHRNA7, CIB1, CLCA4, CLDN1, CLDN25, CLDN4, CLDND1, CLIC5, CLTRN, CMTM8, CNKSR3, CNTFR, CPO, CRB1, CRB2, CRB3, CRIPTO, CSPG4,
CTSB, CTSK, CTSL, CUBN, CYBA, CYBRD1, CYP4A11, CYP4F12, CYP4F2, DCXR, DDR2, DLG1, DLL1, DPEP1, DPP4, DRAM2, DRD5, DSG1, DSTYK, DUOX1, DUOX2, DUOXA1, DUOXA2, ECRG4, EMP2,
ENPEP, ENPP3, EPCAM, EPS15, ERBB2, ERBB3, EZR, F2RL2, FN1, FOLR1, FXYD1, FZD3, FZD6, GABRP, GJA1, GM2A, GNA12, GNA13, GNAS, GNAT1, GNAT3, GP2, GPIHBP1, GPR143, HAX1,
HIP1R, HPN, HSP90AA1, HVCN1, HYAL2, IGFBP2, IGSF5, IL10RA, IL6R, IQGAP1, ITGB3, ITLN1, ITPK1, JAG1, KCNA5, KCNB1, KCNC2, KCNE1, KCNE2, KCNK1, KCNK2, KCNMA1, KCNQ1, KIAA1614, KL,
KNCN, LCT, LHFPL5, LIMA1, LMO7, LRP2, LRRC15, MAL, MAL2, MALL, MARVELD1, MARVELD2, MFRP, MGAM, MIP, MLC1, MPDZ, MPP3, MREG, MSN, MTCL1, MTDH, MTTP, MUC1, MUC13,
MUC17, MUC20, MYO1A, MYO7A, NAALADL1, NEDD4L, NHERF1, NHERF2, NHERF4, NHS, NOD1, NOTCH1, NPC1L1, NRG1, OCEL1, OCLN, OSMR, OTOA, OTOG, P2RX2, P2RY1, PALM2AKAP2, PALS1, PAPPA2, PARD3,
PARD3B, PARD6A, PARD6B, PARD6G, PATJ, PDE4D, PDGFRB, PDPN, PDZK1, PDZK1IP1, PDZK1P1, PEX19, PFKM, PKHD1, PLB1, PLD1, PLD2, PLET1, PLLP, PLPP1, PODXL, PRKAA1, PRKCI, PRKCZ, PRKG2,
PROM1, PROM2, PTEN, PTH1R, PTPRH, PTPRO, PTPRQ, RAB17, RAB18, RAB27A, RAB27B, RAPGEF2, RAPGEF6, RDX, RHCG, RIPOR2, RRH, S100G, SAPCD2, SCNN1A, SCNN1B, SCNN1D, SCNN1G, SEPTIN7, SHANK2,
SHROOM1, SHROOM2, SHROOM3, SHROOM4, SI, SIPA1L3, SLC10A2, SLC11A2, SLC12A1, SLC12A2, SLC12A3, SLC12A4, SLC12A5, SLC12A6, SLC12A7, SLC12A8, SLC12A9, SLC13A1, SLC13A2, SLC14A2, SLC15A1, SLC15A2, SLC16A1, SLC16A2, SLC16A3,
SLC16A8, SLC17A1, SLC17A2, SLC17A3, SLC17A4, SLC17A5, SLC19A1, SLC1A1, SLC1A5, SLC20A2, SLC22A1, SLC22A11, SLC22A12, SLC22A13, SLC22A2, SLC22A3, SLC22A4, SLC22A5, SLC22A7, SLC22A8, SLC23A1, SLC23A2, SLC24A4, SLC26A11, SLC26A2,
SLC26A3, SLC26A4, SLC26A6, SLC26A7, SLC26A9, SLC27A4, SLC28A1, SLC28A2, SLC28A3, SLC29A1, SLC29A2, SLC29A4, SLC2A1, SLC2A13, SLC2A2, SLC2A5, SLC2A7, SLC2A9, SLC30A5, SLC30A6, SLC31A1, SLC34A1, SLC34A2, SLC34A3, SLC36A1,
SLC38A1, SLC38A3, SLC39A10, SLC39A14, SLC39A3, SLC39A4, SLC39A6, SLC39A8, SLC3A1, SLC3A2, SLC43A1, SLC44A4, SLC46A1, SLC47A1, SLC47A2, SLC4A10, SLC4A11, SLC4A2, SLC4A5, SLC4A7, SLC4A8, SLC52A3, SLC5A1, SLC5A10, SLC5A11,
SLC5A12, SLC5A2, SLC5A3, SLC5A6, SLC5A8, SLC60A2, SLC67A1, SLC6A14, SLC6A18, SLC6A19, SLC6A20, SLC6A6, SLC6A8, SLC6A9, SLC75A1, SLC7A1, SLC7A11, SLC7A13, SLC7A5, SLC7A8, SLC7A9, SLC9A1, SLC9A2, SLC9A3, SLC9A4,
SLC9A8, SLC9B2, SLCO1A2, SLCO2B1, SLCO3A1, SORBS2, SPEF1, SPTBN2, STC1, STK26, STK39, STX3, STXBP2, STXBP3, TCIRG1, TEK, TF, THY1, TLR9, TMEM114, TMEM174, TMEM235, TNIK, TRPA1, TRPM6,
TRPV4, TRPV5, UMOD, UPK1A, UPK1B, UPK2, UPK3A, USH2A, VANGL2, WDPCP, ZMYND10
